ZFP1 (ZFP1 zinc finger protein)
Homo sapiens, ChEA3 tissue library, hematopoietic

Content: genes co-expressed with the factor in samples of this tissue

Co-expressed genes (300):
MYCLP2, SRSF1P1, IGLVIV-64, CTD-3088G3.4, RP11-115N12.1, RPL9P29, PTP4A2P2, ALG1L9P, RP11-708J19.3, AP000445.1, RP11-613H2.1, AKR1B1P4, PPP1R14BP2, RP11-348M3.6, CYCSP25, PCMTD1P2, BNIP3P9, FOXF1, CTD-2593A12.4, KRTAP5-9, FGF12, TBC1D28, HPSE, LRP11, SPCS2P3,
CENPS, RP11-108O10.8, CXorf49, CXorf49B, TPRG1L, OR2M2, TOP1P1, MARS1, ALG1L2, RHBDF1, RP11-241K18.2, RPL36AP13, RPL6P2, SPMIP3, ACVR1C, THEM7P, PCBP2P1, CTC-429C10.7, CTD-3107M8.1, MGA, RP11-530A18.1, RP11-95P9.1, LSM3P4, CTC-280C13.1, OR2R1P,
SUPT7L, HIGD1AP9, RTTN, ALG1L13P, PI4K2B, RP11-253M7.3, CENPS-CORT, KRT18P5, NDUFA5P4, PKIA, CCT7P2, OR5AM1P, AC005722.4, RP11-91A18.1, CTD-2135J3.4, AC078899.4, RPL23AP28, RP11-134F2.8, PASK, DIP2B, HSPE1P26, RP11-60E8.4, MICOS10P3, RP11-434D2.11, DRC2,
ESCO2, AASDHPPT, KIAA2013, RP1-13D10.3, RP11-21M7.2, PSMA2P2, HSF2, SYT3, RP11-577H5.1, RP11-8J23.1, ZNF75D, L3MBTL4, IQCH, LYPD8, RP11-864I4.1, EI24P2, CEP290, RPL13AP2, HSPE1P8, KRI1, ACD, SYCE3, NDUFAB1P1, LY96, PDIK1L,
ACAA2, RP11-131M6.1, RP1-273G13.2, RP11-409K15.1, MTND2P24, INHCAP, CH17-60O17.6, OR3A3, KCNJ5-AS1, FAHD2A, RPS2P6, CDC7, TSPAN6, ZNF826P, LRRC37A7P, AC069063.2, KRT8P41, PGRMC2, RP11-479F13.1, TUFT1, RP11-214K3.5, AP000275.65, KCNIP2, GGH, SPATS2,
RP4-673D20.4, IGHV3-65, TMEM121, NDUFA10, HSP90AA6P, RP11-17M15.2, RPSAP50, RP11-474L11.5, DGKH, MYL12BP1, PPP1R14BP3, MGAT2, AC016691.2, TXNP2, STIP1P3, GARNL3, ZFP69, SPAG16, APPL2, RP11-419M24.5, TRAF5, RPL23AP35, CH507-9B2.4, NOL11, AVEN,
CRYBG2, XPO5, HGH1, NANOS3, MMP10, CYP2R1, CADM2, DCT, AP4M1, ZNF679, RP13-15M17.1, POGLUT2, TBC1D3JP, ZNF575, RPS2P2, RP11-598O8.1, MRPL58, MTND4P13, IFI27L1, RP11-290L1.7, CTD-2021K4.1, MANEA, RPS20P33, TDG, TIGD7,
CTD-2583A14.9, DNAH14, RARS1P1, RP11-680G24.4, HYDIN2, ZNF583, HIGD1AP1, FDPS, RP11-446P9.1, AC103563.5, RP11-274B21.1, HIGD1AP16, AC113618.2, RP11-123C21.1, RP1-130G2.1, TTC32, PITPNC1, CASP7, KLHDC7A, PRB2, GFM1, TAF7, PROM1, RP3-468K18.6, AC130709.1,
CTD-2046J7.1, SNAP25, CAMSAP2, SGK3, MAP10, PLPBP, RP11-959F10.4, RP11-11A5.1, GIMAP5, GOPC, PSMB7, AC006427.2, STOML2, NEMP1, TMEM178B, MIS18A, PJVK, RPL37AP8, LYSMD1, SNRNP48, ZNF660, RP11-863K10.4, RP11-475I24.9, RPL23AP25, PEX5L,
CNIH1, BACH1, CREBL2, EIF2S2P4, IGHV3-32, MRPL37, RASSF5, GTF3C3, COA4, RP11-81A1.3, FAM209B, UQCC6, AC103563.4, CIAPIN1, THAP2, AC144838.2, TMEM217, TMEM14EP, SCAF8, PLA2G3, AC005307.3, POU6F1, RP11-1018J11.1, DPRXP3, HRH2,
ZNF223, RP11-106J23.1, PRMT2, EEF1A1P41, RP11-49C9.2, RP11-195C7.2, COP1, EEF1B2P8, ACYP2, AC027612.1, ARHGEF26, RP11-744D14.1, CTD-2054H24.1, ZNF681, MRPS26, GPX5, RP11-71B7.1, UBASH3B, RNF111, BP-2171C21.6, SPDYE22P, TTBK2, ASMTL, IGHV3-29, RPL23AP21,
RP11-201O14.2, FAM168B, POLR3H, ZNF799, ATP8A1, DIABLO, MOSPD3, CTD-2013N17.1, RPSAP60, MPZL3, AC080002.1, AGPS, ZNF565, CIPC, RP11-445P17.5, CDH12P2, EML5, RP11-481K16.2, YRDCP1, RP11-248C1.3, FTOP1, NBPF22P, PLAC8L1, MRPL47, RP11-336N8.4
